GO term: artery development
Species: Mus musculus
Database: Gene Ontology annotations
Description: The progression of the artery over time, from its initial formation to the mature structure. An artery is a blood vessel that carries blood away from the heart to a capillary bed.
Identifier: GO:0060840
Parent terms: is a blood vessel development
Child terms with annotated genes: aorta development (76); artery morphogenesis (79)
Aspect: biological process
Evidence codes: IGI genetic interaction; IMP mutant phenotype; ISO sequence orthology

Genes annotated directly (21):
- Acvrl1 (activin A receptor, type II-like 1): involved in, IMP (happens during retina vasculature development in camera-type eye) PMID:19903896
- Scn11a (sodium channel, voltage-gated, type XI, alpha): involved in, IMP PMID:31534133
- Enpp1 (ectonucleotide pyrophosphatase/phosphodiesterase 1): involved in, IMP (part of response to wounding) PMID:24530784; IMP (part of cellular response to sodium phosphate) PMID:28798354
- Comt (catechol-O-methyltransferase): acts upstream of or within, IMP PMID:30237900
- Hhipl1 (hedgehog interacting protein-like 1): acts upstream of or within, IGI with Apoe, Ldlr PMID:31163988
- Bmpr2 (bone morphogenetic protein receptor type 2): involved in, IMP (happens during retina vasculature development in camera-type eye) PMID:19903896
- Shh (sonic hedgehog signaling molecule): acts upstream of or within, IGI with Gli3 PMID:16968815; IMP PMID:16968815
- Slc2a10 (solute carrier family 2 (facilitated glucose transporter), member 10): acts upstream of or within, ISO
- Apoe (apolipoprotein E): acts upstream of or within, IGI with Hhipl1 PMID:31163988
- Acvr2b (activin receptor IIB): involved in, IMP (happens during retina vasculature development in camera-type eye) PMID:19903896
- Ccdc93 (coiled-coil domain containing 93): acts upstream of or within, IMP PMID:39250516
- Hey1 (hairy/enhancer-of-split related with YRPW motif 1): acts upstream of or within, IGI with Hey2 (results in development of embryo) PMID:15680351; IGI with Hey2 (results in development of artery) PMID:15680351
- Ddit3 (DNA-damage inducible transcript 3): involved in, IMP (part of response to wounding) PMID:24530784
- Gli3 (GLI-Kruppel family member GLI3): acts upstream of or within, IGI with Shh PMID:16968815
- Hoxa1 (homeobox A1): involved in, ISO
- Hey2 (hairy/enhancer-of-split related with YRPW motif 2): acts upstream of or within, IGI with Hey1 (results in development of embryo) PMID:15680351; IGI with Hey1 (results in development of artery) PMID:15680351
- Luzp1 (leucine zipper protein 1): acts upstream of or within, IMP (results in development of pulmonary artery) PMID:18801334; IMP (results in development of aorta) PMID:18801334
- Ldlr (low density lipoprotein receptor): acts upstream of or within, IGI with Hhipl1 PMID:31163988
- Efemp2 (epidermal growth factor-containing fibulin-like extracellular matrix protein 2): acts upstream of or within, IMP PMID:19855011
- Cyp4f13 (cytochrome P450, family 4, subfamily f, polypeptide 13): acts upstream of or within, IMP PMID:31102955
- Pikfyve (phosphoinositide kinase, FYVE type zinc finger containing): involved in, IMP PMID:25178411

Further genes annotated to more specific terms (103):
- Robo1 (roundabout guidance receptor 1)
- Fkbp10 (FK506 binding protein 10)
- Ednra (endothelin receptor type A)
- Myh10 (myosin, heavy polypeptide 10, non-muscle)
- Col3a1 (collagen, type III, alpha 1)
- Zmiz1 (zinc finger, MIZ-type containing 1)
- Lox (lysyl oxidase)
- Tgfbr2 (transforming growth factor, beta receptor II)
- Cxcr4 (C-X-C motif chemokine receptor 4)
- Lep (leptin)
- Fgf8 (fibroblast growth factor 8)
- Gusb (glucuronidase, beta)
- Adamts6 (ADAM metallopeptidase with thrombospondin type 1 motif 6)
- Lrp1 (low density lipoprotein receptor-related protein 1)
- Prox1 (prospero homeobox 1)
- Foxh1 (forkhead box H1)
- Wnt11 (WNT family member 11)
- Notch1 (notch 1)
- Hectd1 (HECT domain E3 ubiquitin protein ligase 1)
- Lrp2 (low density lipoprotein receptor-related protein 2)
- Hoxa13 (homeobox A13)
- Arid2 (AT-rich interaction domain 2)
- Edn1 (endothelin 1)
- Bmp4 (bone morphogenetic protein 4)
- Smad7 (SMAD family member 7)
- Fam3d (FAM3 metabolism regulating signaling molecule D)
- Naglu (alpha-N-acetylglucosaminidase (Sanfilippo disease IIIB))
- Ngfr (nerve growth factor receptor (TNFR superfamily, member 16))
- Eng (endoglin)
- Tgfbr1 (transforming growth factor, beta receptor I)
- Smarca4 (SWI/SNF related, matrix associated, actin dependent regulator of chromatin, subfamily a, member 4)
- Chd7 (chromodomain helicase DNA binding protein 7)
- Kat6a (K(lysine) acetyltransferase 6A)
- Pde2a (phosphodiesterase 2A, cGMP-stimulated)
- Sufu (SUFU negative regulator of hedgehog signaling)
- Folr1 (folate receptor alpha)
- Gja5 (gap junction protein, alpha 5)
- Foxc2 (forkhead box C2)
- Pkd2 (polycystin 2, transient receptor potential cation channel)
- Myocd (myocardin)
- Prickle1 (prickle planar cell polarity protein 1)
- Angptl3 (angiopoietin-like 3)
- Ltbp1 (latent transforming growth factor beta binding protein 1)
- Jag1 (jagged 1)
- Nog (noggin)
- Ap2b1 (adaptor-related protein complex 2, beta 1 subunit)
- Eya1 (EYA transcriptional coactivator and phosphatase 1)
- Chrd (chordin)
- Vegfa (vascular endothelial growth factor A)
- Hand2 (heart and neural crest derivatives expressed 2)
- Snx17 (sorting nexin 17)
- Prrx2 (paired related homeobox 2)
- Kif7 (kinesin family member 7)
- Ctnnb1 (catenin beta 1)
- Apob (apolipoprotein B)
- Nrp1 (neuropilin 1)
- Robo2 (roundabout guidance receptor 2)
- Pdgfrb (platelet derived growth factor receptor, beta polypeptide)
- Dll4 (delta like canonical Notch ligand 4)
- Adgrf5 (adhesion G protein-coupled receptor F5)
- Tab1 (TGF-beta activated kinase 1/MAP3K7 binding protein 1)
- Aplnr (apelin receptor)
- Comp (cartilage oligomeric matrix protein)
- Nprl3 (nitrogen permease regulator-like 3)
- Ndst1 (N-deacetylase/N-sulfotransferase (heparan glucosaminyl) 1)
- Gla (galactosidase, alpha)
- Sec24b (SEC24 homolog B, COPII coat complex component)
- Srf (serum response factor)
- Tbx2 (T-box 2)
- Egr2 (early growth response 2)
- Nkx3-1 (NK3 homeobox 1)
- Tfap2b (transcription factor AP-2 beta)
- Mir145a (microRNA 145a)
- Adamts9 (ADAM metallopeptidase with thrombospondin type 1 motif 9)
- Mylk (myosin, light polypeptide kinase)
- Bmpr1a (bone morphogenetic protein receptor, type 1A)
- Pcdha9 (protocadherin alpha 9)
- Hes1 (hes family bHLH transcription factor 1)
- Cited2 (Cbp/p300-interacting transactivator, with Glu/Asp-rich carboxy-terminal domain, 2)
- Rbpj (recombination signal binding protein for immunoglobulin kappa J region)
- Dnm2 (dynamin 2)
- Hpgd (hydroxyprostaglandin dehydrogenase 15 (NAD))
- Megf8 (multiple EGF-like-domains 8)
- Ptger4 (prostaglandin E receptor 4 (subtype EP4))
- Adgrf4 (adhesion G protein-coupled receptor F4)
- Dctn5 (dynactin 5)
- Sox4 (SRY (sex determining region Y)-box 4)
- Tbx1 (T-box 1)
- Six1 (sine oculis-related homeobox 1)
- Mir143 (microRNA 143)
- Nf1 (neurofibromin 1)
- Prrx1 (paired related homeobox 1)
- Smad6 (SMAD family member 6)
- Gaa (glucosidase, alpha, acid)
- Prdm1 (PR domain containing 1, with ZNF domain)
- Tgfb2 (transforming growth factor, beta 2)
- Plxnd1 (plexin D1)
- Stra6 (stimulated by retinoic acid gene 6)
- Cntrl (centriolin)
- Notch3 (notch 3)
- Foxc1 (forkhead box C1)
- Fuz (fuzzy planar cell polarity protein)
- Foxf1 (forkhead box F1)
